GOBP_GONADOTROPIN_SECRETION
Mus musculus, MSigDB 2026.2.Mm, GO biological process

gonadotropin secretion

Exact source: GO:0032274

Members (24):
- Gja1 (gap junction protein, alpha 1)
- Inhba (inhibin beta-A)
- Cga (glycoprotein hormones, alpha subunit)
- Foxl2 (forkhead box L2)
- Gm28040
- Crh (corticotropin releasing hormone)
- Foxd1 (forkhead box D1)
- Smad4 (SMAD family member 4)
- Lep (leptin)
- Niban2 (niban apoptosis regulator 2)
- Inhbb (inhibin beta-B)
- Tmf1 (TATA element modulatory factor 1)
- Tbx3 (T-box 3)
- Oprk1 (opioid receptor, kappa 1)
- Inha (inhibin alpha)
- Gnaq (guanine nucleotide binding protein, alpha q polypeptide)
- Npvf (neuropeptide VF precursor)
- Kiss1r (KISS1 receptor)
- Ucn2 (urocortin 2)
- Acvr2a (activin receptor IIA)
- Oprm1 (opioid receptor, mu 1)
- Tacr3 (tachykinin receptor 3)
- Tacr2 (tachykinin receptor 2)
- Crhr2 (corticotropin releasing hormone receptor 2)
